# gastrulation with mouth forming second (GO:0001702)

Organism: Rattus norvegicus
Source: miEAA, GO Annotations indirect mature

microRNAs (11):
rno-miR-1-3p rno-miR-130a-3p rno-miR-146a-5p rno-miR-200a-3p rno-miR-290 rno-miR-29a-3p rno-miR-30a-5p rno-miR-30b-5p rno-miR-30c-5p rno-miR-30e-5p rno-miR-382-5p
